microRNA set: NONMMUG005104
Species: Mus musculus
Database: miEAA, NPInter mature

microRNAs (9):
mmu-miR-1962, mmu-miR-24-3p, mmu-miR-370-3p, mmu-miR-485-5p, mmu-miR-5124b, mmu-miR-6361, mmu-miR-6369, mmu-miR-6410, mmu-miR-6413
